# mitotic g1/s transition checkpoint

Organism: Homo sapiens
Source: Harmonizome dataset GO Biological Process Annotations
Set type: biological process
Association: gene-biological process associations from curated gene annotations
Measurement: association by literature curation

A cell cycle checkpoint that detects and negatively regulates progression from G1 to S phase as part of a mitotic cell cycle. (Gene Ontology, GO_0044819)

Genes (11):
- TP73 (tumor protein p73)
- RFWD3 (ring finger and WD repeat domain 3)
- TP63 (tumor protein p63)
- PLK3 (polo like kinase 3)
- GIGYF2 (GRB10 interacting GYF protein 2)
- CDK2 (cyclin dependent kinase 2)
- RPA2 (replication protein A2)
- FBXO31 (F-box protein 31)
- TP53 (tumor protein p53)
- CCND1 (cyclin D1)
- RPS27L (ribosomal protein S27 like)

Link: http://amigo.geneontology.org/amigo/term/GO:0044819
